# PD182401

Organism: Homo sapiens
Source: Probes & Drugs

Targets (11):
- HDAC1 (histone deacetylase 1): cellular pActivity 5.59
- HDAC10 (histone deacetylase 10): cellular pActivity 5.59
- HDAC11 (histone deacetylase 11): cellular pActivity 5.59
- HDAC2 (histone deacetylase 2): cellular pActivity 5.59
- HDAC3 (histone deacetylase 3): cellular pActivity 5.59
- HDAC4 (histone deacetylase 4): cellular pActivity 5.59
- HDAC5 (histone deacetylase 5): cellular pActivity 5.59
- HDAC6 (histone deacetylase 6): cellular pActivity 5.59
- HDAC7 (histone deacetylase 7): cellular pActivity 5.59
- HDAC8 (histone deacetylase 8): cellular pActivity 5.59
- HDAC9 (histone deacetylase 9): cellular pActivity 5.59
